G/U mismatch-specific uracil-DNA glycosylase activity
Drosophila melanogaster, Gene Ontology annotations

Hydrolyzes mismatched double-stranded DNA and polynucleotides, releasing free uracil and leaving an apyrimidinic (AP) site.

Identifier: GO:0043739
Synonyms: GU mismatch-specific uracil-DNA glycosylase activity; MUG
Parent terms: is a uracil DNA N-glycosylase activity; is a pyrimidine-specific mismatch base pair DNA N-glycosylase activity
Aspect: molecular function
Evidence codes: IDA direct assay

Genes annotated directly (1):
- Tdg (Thymine DNA glycosylase): enables, IDA PMID:12711670
